ZNF484 (Homo sapiens): relations recorded in curated interaction databases

ZNF484 interacts with ARIH1 (BioGRID) [PMID 33961781]; KRT8 (IntAct/BioGRID) [PMID 30021884]; SMAD9 (HPRD) [PMID 15231748]; SMARCAD1 (BioGRID) [PMID 33961781]; TRIM24 (BioGRID) [PMID 33961781]; TRIM25 (BioGRID) [PMID 29117863]; TRIM28 (BioGRID) [PMID 33961781]; TRIM33 (BioGRID) [PMID 33961781]; TRIM37 (BioGRID) [PMID 33961781]; TRIM39 (BioGRID) [PMID 33961781]; VIRMA (BioGRID) [PMID 29507755]; ZNF195 (BioGRID) [PMID 33961781]; ZYG11A (BioGRID) [PMID 33961781].